Organism: Drosophila melanogaster
Source: Gene Ontology annotations
Aspect: biological process
Evidence codes: IBA biological aspect of ancestor

Genes annotated directly (2):
- CG42813 (uncharacterized protein): involved in, IBA
- CG42814 (uncharacterized protein): involved in, IBA

Further genes annotated to more specific terms (145):
Ac13E, Ac3, Ac76E, Ac78C, Ack, ACXA, ACXB, ACXC, ACXD, ACXE, Adk1, Adk2, Adk3, Adsl, Adss, Ak1, Ak2, Ak3, Ald1, Ald2, AMPdeam, Aprt, ATPsynB, ATPsynbeta, ATPsynbetaL,
ATPsynC, ATPsynCF6, ATPsynCF6L, ATPsynD, ATPsyndelta, ATPsynE, ATPsynepsilonL, ATPsynF, ATPsynG, ATPsyngamma, ATPsynGL, ATPsynO, awd, blw, bur, CG10738, CG11089, CG11249, CG11811, CG12229, CG13334, CG13474, CG15458, CG15459, CG17300,
CG2246, CG2964, CG30103, CG31183, CG3216, CG32301, CG32305, CG33958, CG34357, CG3788, CG42249, CG42637, CG43373, CG6650, CG7059, CG7069, CG7362, CG9010, CG9541, CG9961, Cmpk, Ctps, Datp, Dhod, dlg1,
dnc, dnk, Eno, Fign, Gapdh1, Gapdh2, Gart, Gpdh1, Gyc32E, Gyc76C, Gyc88E, Gyc89Da, Gyc89Db, Gycalpha99B, Gycbeta100B, Hex-A, Hex-C, Hex-t2, HINT1, knon, l(2)k01209, Ldh, Mesh1, mt:ATPase6, mt:ATPase8,
Neb-cGP, nmdyn-D6, nmdyn-D7, Nt5b, NT5E-2, NTPase, Paics, Papss, Parg, Pde11, Pde1c, Pde6, Pde8, Pde9, Pfas, Pfk, Pgi, Pgk, Pglym78, Pglym87, Pgm1, Prat, Prat2, Prps, PyK,
r, r-l, ras, Rfk, Rift, rut, SdhAL, SdhBL, SdhCL, SdhD, sdt, su(r), sun, Tpi, Uck, veil, Vha55, Vha68-1, Vha68-2, Vha68-3

GO term: ribose phosphate metabolic process
The chemical reactions and pathways involving ribose phosphate, any phosphorylated ribose sugar.
Identifier: GO:0019693
Synonyms: ribose phosphate metabolism
Parent terms: is a organophosphate metabolic process; is a carbohydrate derivative metabolic process
Child terms with annotated genes: ribonucleotide metabolic process (143); ribose phosphate biosynthetic process (94); 5-phosphoribose 1-diphosphate metabolic process (2)
